M15.76
Homo sapiens, BloodGen3 blood transcription modules

Module aggregate: A32
Method: co-expression across 16 blood transcriptome conditions

Genes (21):
- ACIN1 (apoptotic chromatin condensation inducer 1)
- AFTPH (aftiphilin)
- B3GALT4 (beta-1,3-galactosyltransferase 4)
- BECN1 (beclin 1)
- CORO7 (coronin 7)
- KANSL1 (KAT8 regulatory NSL complex subunit 1)
- KCNK6 (potassium two pore domain channel subfamily K member 6)
- MAN2B2 (mannosidase alpha class 2B member 2)
- MSL3 (MSL complex subunit 3)
- PRKD2 (protein kinase D2)
- RAP2C (RAP2C, member of RAS oncogene family)
- RNPC3 (RNA binding region (RNP1, RRM) containing 3)
- RRAGC (Ras related GTP binding C)
- SERP1 (stress associated endoplasmic reticulum protein 1)
- SIK3 (SIK family kinase 3)
- SMARCD2 (SWI/SNF related BAF chromatin remodeling complex subunit D2)
- STRADA (STE20 related adaptor alpha)
- WHR1 (winged helix repair factor 1)
- ZBTB48 (zinc finger and BTB domain containing 48)
- ZMYM2 (zinc finger MYM-type containing 2)
- ZNF586 (zinc finger protein 586)
